Organism: Mus musculus
Source: Gene Ontology annotations
Aspect: biological process
Evidence codes: IEA electronic annotation; ISO sequence orthology; ISS sequence or structural similarity

Genes annotated directly (1):
- Sat1 (spermidine/spermine N1-acetyl transferase 1): involved in, ISS; IEA; ISO

Genes annotated directly: involved in, IEA (5):
Azin1 Azin2 Ldc1 Odc1 Srm

Shown not to apply (1):
- Sat2 (spermidine/spermine N1-acetyl transferase 2): involved in, ISS

Further genes annotated to more specific terms (4):
- Amd1 (S-adenosylmethionine decarboxylase 1)
- Amd2 (S-adenosylmethionine decarboxylase 2)
- Paox
- Sms (spermine synthase)

GO term: polyamine biosynthetic process
The chemical reactions and pathways resulting in the formation of polyamines, any organic compound containing two or more amino groups.
Identifier: GO:0006596
Synonyms: polyamine anabolism; polyamine biosynthesis; polyamine formation; polyamine synthesis
Parent terms: is a polyamine metabolic process; is a biogenic amine biosynthetic process
Child terms with annotated genes: spermine biosynthetic process (5); spermidine biosynthetic process (4); putrescine biosynthetic process (4)
